ZNF121 (zinc finger protein 121)
Homo sapiens, ChEA3 tissue library, heart

Content: genes co-expressed with the factor in samples of this tissue

Co-expressed genes (300):
TRIM33, MTAP, SHPRH, ARHGAP28, DHX36, ZNF850, NUP107, RSBN1L, EPB41L5, ZGRF1, TMEM41B, ZNF681, FLVCR1, ZNF813, ZNF678, SMAD2, ARID2, ZNF451, INTU, XRCC2, NUP155, FAM169A, PUM1, DNA2, ZNF124,
ZNF138, ZNF737, ZNF43, ZNF551, SLC5A3, NLK, RFX3, CCDC138, SUV39H2, PSIP1, ZCCHC8, ZNF808, FZD3, ICE2, H1-3, HELLS, MSH6, NUP205, PDS5A, DDX6, N4BP2, ZNF264, MIB1, EIF4B, INTS2,
ABCE1, SELENOI, ZNF107, MPHOSPH9, VMA21, LRP6, ZNF660, ZMYM1, UTP20, ETNK1, BRIP1, ZNF708, ZSCAN12, ZNF644, REST, MIS18BP1, WDR73, LIN7C, ZNF254, BAG4, PPAT, IPO11, CCDC66, PRR14L, RNF138,
NDC1, MRPL42, MTF2, HAUS6, WNK3, DYNC2H1, ADGRV1, CBL, ZNF730, POMK, ANGEL2, PRKDC, SMARCAD1, UNC80, H2BC9, PARP8, PCNX4, LRCH3, ZNF426, ZNF292, RBBP6, VPS13B, LIFR, ESCO1, ZNF268,
NOL11, CENPC, RANBP2, CDKAL1, RP11-255H23.2, ZNF85, SLC60A2, MCM8, SEH1L, MEIOC, RBM12, RLF, ZNF286A, KLHL23, ZNF714, ZNF195, ZNF519, ZNF141, WDR35, CCNT2, BMPR1A, NRIP1, TOPBP1, ZBTB34, RBM27,
SLX4IP, MAGI3, GSTCD, PALS2, FANCD2, ZRANB3, BDP1, DENND11, ZNF732, MDN1, CEP162, ZNF207, PSEN1, ITPRIPL1, SKIL, GMPS, ZBTB10, NUDT21, PARD6B, STRBP, AGO1, PDS5B, ZNF606, IRAK1BP1, RALGAPA1,
NUP153, ERCC6L2, FAM135A, FAT3, XPNPEP3, H2AC7, H2AC21, RP11-313J2.1, CPSF6, NUP160, KAT14, ANAPC1, FBXL20, VPS35L, POU2F1, ZNF92, RPAIN, ESCO2, FANCB, ZNF430, ADGRL2, PANK3, QSER1, MBTD1, SENP5,
APAF1, SMAD5, KIF20B, LIN54, ZNF792, RP11-10O17.1, HACE1, ZIK1, U2SURP, PLCH1, NUP58, FUBP1, CLCN5, E2F5, NCOA1, TBC1D32, RNF168, PTBP2, TCF20, TMEM33, THOC1, RAD54L2, H3C12, ZFP82, GXYLT1,
GPATCH2, PLLP, DICER1, TMPO, ZNF518B, MEX3C, ATAD2B, CECR2, SPICE1, ZBTB24, ZNF8, RAB39A, ZNF780A, ACVR2B, AASDH, MSL2, MIER3, MEIS1, OTUD3, PEX26, ZSCAN29, ZFP62, GAREM1, CNTNAP2, GCC2,
PLCG2, COL25A1, MAPK1IP1L, ZNF721, RBM26, AVL9, SOX11, MTPAP, DENND4C, CXADR, NUP50, ZDBF2, WDR43, PWWP2A, ABHD17B, TET1, XRCC5, LONRF1, GATAD1, ZNF200, CCDC169, ZNF557, ZNF431, KIAA1958, AHI1,
RAD54B, SLC1A6, GEN1, TPR, RAPGEF6, ARL5B, ZNF480, JMJD1C, TNKS, ASPM, SCML2, ZNF506, ZBTB8B, MSANTD3-TMEFF1, SP4, PMS1, KIF14, MLH3, MCM10, ATL2, FIRRM, PELI2, TUT4, SPATA6, WAPL,
CTD-2561J22.2, BIRC6, TFAM, CENPK, CDC7, GPBP1, CEP192, ZNF445, H4C6, ZNF214, MSH2, SMARCA5, CCDC14, SUDS3, RBL1, MAP3K4, AHCTF1, PYGO1, ZNF587, H3C11, TBC1D31, PIK3C3, TPP2, SECISBP2, ZNF614
